Gene class: Elevated expression in adrenal gland (tissue)
Species: Homo sapiens
Database: Human Protein Atlas

Genes (230):
- AADAC: (group enriched, 235.1 nTPM)
- ABCB1: (tissue enhanced, 96.1 nTPM)
- ABCC3: (tissue enhanced, 58.1 nTPM)
- ADGRV1: (tissue enriched, 494.7 nTPM)
- AGRP: (group enriched, 19.9 nTPM)
- AKAP7: (tissue enhanced, 54.4 nTPM)
- AKR1B1 (aldo-keto reductase family 1 member B): (tissue enriched, 3016.7 nTPM)
- ALAS1: (tissue enhanced, 697.4 nTPM)
- ALKAL2: (tissue enhanced, 212.1 nTPM)
- ALPL: (tissue enhanced, 57.7 nTPM)
- AMHR2: (tissue enhanced, 38.9 nTPM)
- ANO4: (tissue enhanced, 11.3 nTPM)
- AOX1: (group enriched, 283.7 nTPM)
- APOE: (tissue enhanced, 3391.3 nTPM)
- AQP11: (tissue enhanced, 14.1 nTPM)
- ARHGAP36: (group enriched, 99.5 nTPM)
- AS3MT: (tissue enriched, 260.6 nTPM)
- ASB4: (tissue enhanced, 44.5 nTPM)
- ASTN1: (tissue enhanced, 14.1 nTPM)
- AVPR1A: (tissue enhanced, 53.5 nTPM)
- BABAM2: (tissue enriched, 356.9 nTPM)
- BRINP2: (group enriched, 8.5 nTPM)
- BST2: (tissue enhanced, 500.9 nTPM)
- C2CD2: (tissue enhanced, 123.8 nTPM)
- C2orf66: (tissue enhanced, 9.8 nTPM)
- C4A: (tissue enhanced, 117.5 nTPM)
- C4B: (group enriched, 174.9 nTPM)
- C7: (tissue enhanced, 861.4 nTPM)
- CAMK1: (tissue enhanced, 99.5 nTPM)
- CBLN4: (tissue enhanced, 16.8 nTPM)
- CCN3: (group enriched, 1044.7 nTPM)
- CDH18: (tissue enhanced, 4.4 nTPM)
- CELA1: (group enriched, 2.2 nTPM)
- CHGB: (tissue enhanced, 3273.4 nTPM)
- CHRNA3: (group enriched, 37.1 nTPM)
- CHRNA7: (tissue enhanced, 7.3 nTPM)
- CHRNB4: (tissue enhanced, 2.3 nTPM)
- CHST6: (tissue enhanced, 4.2 nTPM)
- CIMIP2B: (tissue enhanced, 474.8 nTPM)
- CLRN1: (group enriched, 4.7 nTPM)
- CNTN6: (tissue enhanced, 3.2 nTPM)
- CREBL2: (tissue enhanced, 123.4 nTPM)
- CSDC2: (tissue enhanced, 154.3 nTPM)
- CTNNAL1: (tissue enhanced, 273.5 nTPM)
- CTSA: (tissue enhanced, 312.4 nTPM)
- CYB561A3: (tissue enriched, 292.2 nTPM)
- CYB5B (cytochrome b5 type B): (tissue enhanced, 190.3 nTPM)
- CYP11A1: (tissue enriched, 990.8 nTPM)
- CYP11B1: (tissue enriched, 3344.5 nTPM)
- CYP11B2: (tissue enriched, 178.8 nTPM)
- CYP17A1: (tissue enriched, 8353.3 nTPM)
- CYP21A2: (tissue enriched, 2046.8 nTPM)
- CYP2W1 (cytochrome P450 family 2 subfamily W member 1): (group enriched, 18.7 nTPM)
- DBH: (tissue enriched, 257.4 nTPM)
- DGKK: (group enriched, 3.2 nTPM)
- DHCR24 (24-dehydrocholesterol reductase): (tissue enhanced, 1055.0 nTPM)
- DLK1: (group enriched, 1265.2 nTPM)
- DNAI3 (dynein axonemal intermediate chain 3): (group enriched, 20.6 nTPM)
- DNAJC12: (tissue enhanced, 66.9 nTPM)
- DNER: (tissue enhanced, 67.9 nTPM)
- DPP10: (group enriched, 10.1 nTPM)
- DRGX: (group enriched, 5.1 nTPM)
- ELAVL4: (tissue enhanced, 10.5 nTPM)
- ENSG00000250644: (tissue enhanced, 198.1 nTPM)
- EPHX1: (tissue enhanced, 1147.0 nTPM)
- ESR2: (tissue enhanced, 6.5 nTPM)
- EVX1: (tissue enhanced, 2.8 nTPM)
- FADS2 (fatty acid desaturase 2): (tissue enhanced, 302.5 nTPM)
- FAM135B: (group enriched, 2.5 nTPM)
- FAM43B: (group enriched, 21.1 nTPM)
- FCN2: (group enriched, 24.2 nTPM)
- FDX1: (tissue enriched, 300.4 nTPM)
- FDXR: (tissue enriched, 339.7 nTPM)
- FGF11: (tissue enhanced, 31.2 nTPM)
- FIBCD1: (group enriched, 9.9 nTPM)
- FLRT1: (tissue enhanced, 4.1 nTPM)
- FNDC10: (tissue enhanced, 24.3 nTPM)
- FNDC4: (tissue enhanced, 124.6 nTPM)
- GALM: (tissue enhanced, 89.6 nTPM)
- GALR1: (tissue enhanced, 1.4 nTPM)
- GASK1B: (tissue enhanced, 194.5 nTPM)
- GATA6: (tissue enhanced, 57.4 nTPM)
- GJD2: (tissue enhanced, 5.6 nTPM)
- GML: (tissue enriched, 182.4 nTPM)
- GNG8: (tissue enhanced, 9.4 nTPM)
- GRAMD1B: (tissue enhanced, 204.1 nTPM)
- GRIK1: (group enriched, 11.8 nTPM)
- GSTA1: (tissue enhanced, 635.7 nTPM)
- GSTA3: (group enriched, 61.8 nTPM)
- GSTA4 (glutathione S-transferase alpha 4): (tissue enhanced, 291.0 nTPM)
- GSTT2B: (group enriched, 79.0 nTPM)
- HAPSTR2: (group enriched, 7.4 nTPM)
- HCRTR1: (tissue enhanced, 1.0 nTPM)
- HDHD3: (tissue enhanced, 151.0 nTPM)
- HOXA5: (tissue enhanced, 77.6 nTPM)
- HSD3B2: (tissue enriched, 2103.4 nTPM)
- HSPD1: (tissue enhanced, 696.8 nTPM)
- HSPE1: (tissue enhanced, 1080.8 nTPM)
- HSPE1-MOB4: (tissue enhanced, 18.0 nTPM)
- HTR2B (5-hydroxytryptamine receptor 2B): (tissue enhanced, 17.2 nTPM)
- IFITM10: (tissue enhanced, 2.4 nTPM)
- IGLV9-49: (tissue enhanced, 117.9 nTPM)
- IL1RAPL2 (interleukin 1 receptor accessory protein like 2): (tissue enhanced, 1.3 nTPM)
- IL23R: (tissue enhanced, 2.2 nTPM)
- INHA: (group enriched, 75.8 nTPM)
- JAZF1: (tissue enhanced, 79.2 nTPM)
- KCNA4: (tissue enhanced, 5.8 nTPM)
- KCNJ5: (tissue enhanced, 60.7 nTPM)
- KCNK2: (tissue enriched, 50.1 nTPM)
- KCNK3: (tissue enriched, 169.1 nTPM)
- KCNN2: (tissue enhanced, 19.6 nTPM)
- KCNQ1: (tissue enhanced, 196.1 nTPM)
- KLF14: (tissue enhanced, 1.0 nTPM)
- KLHDC8B: (tissue enhanced, 123.7 nTPM)
- KLHL4: (tissue enhanced, 23.1 nTPM)
- LDLR: (tissue enhanced, 112.1 nTPM)
- LOC128125816: (tissue enriched, 2.8 nTPM)
- LONP1: (tissue enhanced, 190.0 nTPM)
- LRMDA: (tissue enhanced, 61.5 nTPM)
- LRRC38: (group enriched, 19.7 nTPM)
- LRRN3: (tissue enhanced, 21.9 nTPM)
- LRRTM3: (tissue enhanced, 2.4 nTPM)
- LSP1: (tissue enhanced, 218.5 nTPM)
- LUZP2: (group enriched, 6.1 nTPM)
- MAMSTR: (group enriched, 31.4 nTPM)
- MAP3K15: (group enriched, 9.8 nTPM)
- MAP3K5 (mitogen-activated protein kinase kinase kinase 5): (tissue enhanced, 83.2 nTPM)
- MBOAT7: (tissue enhanced, 127.7 nTPM)
- MC2R: (tissue enriched, 50.6 nTPM)
- MCF2 (MCF.2 cell line derived transforming sequence): (tissue enhanced, 22.6 nTPM)
- MCOLN2: (tissue enhanced, 8.5 nTPM)
- MCOLN3: (group enriched, 41.3 nTPM)
- MGARP: (group enriched, 215.3 nTPM)
- MGST1 (microsomal glutathione S-transferase 1): (tissue enhanced, 1044.9 nTPM)
- MINAR1: (tissue enhanced, 9.7 nTPM)
- MOCOS: (tissue enhanced, 9.7 nTPM)
- MRAP: (group enriched, 155.2 nTPM)
- MYO7A: (tissue enhanced, 36.6 nTPM)
- NCAM2: (tissue enhanced, 11.3 nTPM)
- NCBP2L: (tissue enhanced, 1.0 nTPM)
- NGEF: (tissue enhanced, 54.1 nTPM)
- NKAIN1: (group enriched, 22.0 nTPM)
- NPY: (group enriched, 115.4 nTPM)
- NR0B1: (group enriched, 34.7 nTPM)
- NR4A2 (nuclear receptor subfamily 4 group A member 2): (tissue enhanced, 125.3 nTPM)
- NR5A1: (group enriched, 182.1 nTPM)
- NRCAM: (tissue enhanced, 35.1 nTPM)
- NRK: (tissue enhanced, 15.2 nTPM)
- NTRK1: (tissue enhanced, 6.6 nTPM)
- NXPH1: (group enriched, 39.5 nTPM)
- PABPC5: (tissue enhanced, 6.9 nTPM)
- PABPN1L: (tissue enhanced, 2.2 nTPM)
- PAPSS2: (tissue enhanced, 132.1 nTPM)
- PCDH15 (protocadherin related 15): (group enriched, 17.9 nTPM)
- PCED1B: (tissue enhanced, 38.9 nTPM)
- PCSK2: (tissue enhanced, 26.9 nTPM)
- PDGFD: (tissue enhanced, 100.6 nTPM)
- PEBP1: (tissue enhanced, 2060.5 nTPM)
- PEG10: (tissue enhanced, 162.5 nTPM)
- PENK: (group enriched, 355.7 nTPM)
- PHOX2A: (tissue enriched, 18.8 nTPM)
- PHOX2B: (group enriched, 8.1 nTPM)
- PHYHIPL: (tissue enhanced, 17.4 nTPM)
- PLBD2: (tissue enhanced, 130.6 nTPM)
- PLEK2: (tissue enhanced, 48.7 nTPM)
- PNMA8B: (group enriched, 15.4 nTPM)
- PNMT: (tissue enhanced, 149.2 nTPM)
- PORCN: (tissue enhanced, 30.9 nTPM)
- PPM1E (protein phosphatase, Mg2+/Mn2+ dependent 1E): (group enriched, 5.1 nTPM)
- PRLHR: (tissue enhanced, 4.9 nTPM)
- PROKR1: (tissue enhanced, 1.0 nTPM)
- PRR33: (tissue enhanced, 21.8 nTPM)
- QPCT: (tissue enhanced, 162.3 nTPM)
- RAB3C: (tissue enhanced, 8.5 nTPM)
- RAET1G: (tissue enhanced, 7.5 nTPM)
- RALYL (RALY RNA binding protein like): (tissue enhanced, 18.7 nTPM)
- RARRES2: (tissue enhanced, 2645.8 nTPM)
- RDX: (tissue enhanced, 146.4 nTPM)
- RET: (tissue enhanced, 10.9 nTPM)
- RFX6: (group enriched, 4.3 nTPM)
- RGN: (group enriched, 176.1 nTPM)
- RIMS2: (group enriched, 45.5 nTPM)
- RMDN2: (tissue enhanced, 40.0 nTPM)
- RTL1: (tissue enhanced, 1.5 nTPM)
- RUNDC3B: (tissue enhanced, 7.8 nTPM)
- SCARB1: (group enriched, 235.6 nTPM)
- SCD5: (tissue enhanced, 147.8 nTPM)
- SCG2: (group enriched, 340.0 nTPM)
- SEMA3B (semaphorin 3B): (tissue enhanced, 162.8 nTPM)
- SEMA6A: (tissue enhanced, 60.3 nTPM)
- SERPINA5: (tissue enhanced, 460.9 nTPM)
- SHH: (tissue enhanced, 8.2 nTPM)
- SLC16A9: (tissue enhanced, 142.9 nTPM)
- SLC18A1: (tissue enriched, 23.7 nTPM)
- SLC23A2: (tissue enhanced, 96.5 nTPM)
- SLC27A6: (tissue enhanced, 23.0 nTPM)
- SLC37A2 (solute carrier family 37 member 2): (tissue enhanced, 48.9 nTPM)
- SLC47A1: (tissue enhanced, 124.8 nTPM)
- SLC6A2: (tissue enhanced, 9.9 nTPM)
- SLC8B1 (solute carrier family 8 member B1): (tissue enhanced, 70.6 nTPM)
- SLITRK4: (tissue enhanced, 9.8 nTPM)
- SMIM10L2A: (group enriched, 28.8 nTPM)
- SNCG: (tissue enhanced, 300.4 nTPM)
- SOAT1: (tissue enriched, 155.9 nTPM)
- SREBF1: (tissue enhanced, 150.1 nTPM)
- SSTR5: (tissue enhanced, 2.1 nTPM)
- ST3GAL5: (tissue enhanced, 45.9 nTPM)
- ST8SIA5: (group enriched, 5.9 nTPM)
- STAMBPL1: (tissue enhanced, 22.5 nTPM)
- STAR: (tissue enriched, 3979.9 nTPM)
- STK32A: (tissue enhanced, 10.6 nTPM)
- TAFA3: (tissue enhanced, 12.9 nTPM)
- TAFA4: (group enriched, 14.1 nTPM)
- TBX3: (tissue enhanced, 171.8 nTPM)
- TH: (group enriched, 185.6 nTPM)
- TLX2: (tissue enhanced, 1.9 nTPM)
- TM7SF2: (tissue enhanced, 243.0 nTPM)
- TMEM200C: (tissue enhanced, 3.7 nTPM)
- TNXB: (tissue enhanced, 253.2 nTPM)
- UCP1: (tissue enhanced, 2.6 nTPM)
- UQCC5: (tissue enhanced, 116.7 nTPM)
- UTS2: (tissue enhanced, 3.7 nTPM)
- VEPH1: (tissue enhanced, 19.1 nTPM)
- VSTM2A: (tissue enhanced, 9.6 nTPM)
- VWA5B2 (von Willebrand factor A domain containing 5B2): (group enriched, 40.1 nTPM)
- WHRN: (tissue enhanced, 121.0 nTPM)
- ZNF275: (tissue enhanced, 67.9 nTPM)
- ZNF280A: (tissue enriched, 1.3 nTPM)
- ZNF331: (tissue enhanced, 117.5 nTPM)
- ZNF836 (zinc finger protein 836): (tissue enhanced, 25.5 nTPM)
